Disease: glycogen storage disease IV
Species: Danio rerio
Database: Alliance of Genome Resources disease annotations
Description: A glycogen storage disease that has material basis in homozygous or compound heterozygous mutation in the GBE1 gene, which encodes the glycogen branching enzyme, on chromosome 3p12.
Identifier: DOID:2750
Synonyms: amylopectinoses; amylopectinosis; Andersen's Disease; Andersen Disease; Brancher deficiencies; Brancher Deficiency
Parent terms: is a autosomal recessive disease; is a glycogen storage disease
Evidence codes: IEA electronic annotation

Associated genes (2):
- gbe1a (1,4-alpha-glucan branching enzyme 1a): implicated via orthology, IEA based on GBE1 (Hsa), GLC3 (Sce), Gbe1 (Mmu)
- gbe1b (1,4-alpha-glucan branching enzyme 1b): implicated via orthology, IEA based on GBE1 (Hsa), GLC3 (Sce), Gbe1 (Mmu)
